Organism: Homo sapiens
Source: miEAA, miRBase Seed family mature

microRNAs (1):
- hsa-miR-4765

microRNA set: GAGUGAU
